GOBP_AUTOPHAGOSOME_ORGANIZATION
Mus musculus, MSigDB 2026.2.Mm, GO biological process

autophagosome organization

Exact source: GO:1905037

Members (159):
9930111J21Rik1, Ambra1, Ap4m1, Ap5z1, Arfip2, Atg10, Atg101, Atg12, Atg13, Atg14, Atg16l1, Atg16l2, Atg2a, Atg2b, Atg3, Atg4a, Atg4b, Atg4c, Atg4d, Atg5, Atg7, Atg9a, Atg9b, Atm, Atp13a2,
Atp2a2, Bag3, Bcas3, Becn1, Becn2, Bnip3, Btrc, C9orf72, Chek2, Cln3, Csnk1a1, Ctsd, Cul1, Deptor, Dnajc16, Efnb1, Ehmt2, Elapor1, Elavl1, Emc6, Ep300, Ephb2, Epm2a, F830016B08Rik, Fez1,
Fez2, Gabarap, Gabarapl1, Gabarapl2, Gba1, Gimap6, Gm12185, Gm4841, Gm5431, Ift20, Ift88, Igtp, Iigp1, Irgm1, Irgm2, Irgq, Lamtor1, Lrba, Lrrk2, Lrsam1, Map1lc3a, Map1lc3b, Mapk3, Mfn2, Moap1,
Mtm1, Mtmr3, Mtor, Nupr1, Pacs2, Phf23, Pik3c2a, Pik3c2b, Pik3c3, Pikfyve, Pink1, Pip4k2a, Pip4k2b, Pip4k2c, Prkaa1, Psen1, Rab19, Rab1a, Rab1b, Rab23, Rab33a, Rab33b, Rab3gap1, Rab3gap2, Rab43,
Ralb, Rb1cc1, Rbx1, Retreg1, Retreg2, Retreg3, Rheb, Rnf186, Rnf5, Rps6kb1, Rptor, Rraga, Rragc, Rufy4, Scfd1, Sec22b, Setd2, Sh3glb1, Smcr8, Smurf1, Snx18, Snx30, Snx4, Snx7, Spg11,
Stbd1, Sting1, Stx12, Stx17, Syk, Synpo2, Tbc1d12, Tbc1d14, Tcirg1, Tgtp1, Tgtp2, Tmem39a, Tmem41b, Tom1, Traf6, Trim21, Trim32, Trp53inp1, Trp53inp2, Ube3c, Ubqln1, Ubqln2, Ulk1, Ulk2, Ulk3,
Usp33, Usp7, Vmp1, Wdr45, Wdr45b, Wipi1, Wipi2, Zfyve26, Zranb1
